# Paroxysmal nocturnal hemoglobinuria

Organism: Homo sapiens
Source: Enrichr library Rare Diseases GeneRIF ARCHS4 Predictions
Set type: genes associated with a disease
Resource: https://www.ncbi.nlm.nih.gov/gene/about-generif

Genes (200):
VNN2, TNFRSF14, CORO1A, GMIP, ITGAM, WAS, CSK, TLN1, TGFB1, MNDA, SIPA1, STAT6, LITAF, ARRB2, APOBR, LILRA1, TLR8, LCP2, AQP9, GBP2, PTPN6, TNFAIP2, LYN, GRK6, EHBP1L1,
XPO6, ADGRG3, NCF1, TYMP, AOAH, DOK3, HLA-B, PIK3CD, PIK3R5, LCP1, NBEAL2, MX2, MAP3K3, FPR1, R3HDM4, NOD2, MPEG1, AKNA, SIGLEC9, SIGLEC5, DOCK2, PARVG, ALOX5, VASP, HCK,
NADK, AP5B1, CSF2RB, IL6R, ARHGAP4, ABCA7, CCDC88B, TLR2, COTL1, HRH2, MYO1G, SECTM1, NCF2, DPEP2, TYROBP, C5AR1, ADAM8, CYBB, EHD1, IL10RA, LILRB3, APBB1IP, CCR1, FERMT3, BCL3,
VSIR, MYD88, NLRC4, TYK2, LILRB2, CD4, TBXAS1, ARHGAP45, SIRPB2, ANXA11, SH3BP1, FMNL1, ADGRE5, SELPLG, ARHGAP25, LILRA6, SPI1, LSP1, UNC93B1, SHKBP1, FGR, CYTH1, RPS6KA1, TNIP1, CYBA,
NFAM1, RASSF5, CTSS, TNFRSF10C, P2RY13, TNFRSF1B, ARHGAP30, PTAFR, NCF1C, OSCAR, GLT1D1, MMP25, NCKAP1L, SLC15A3, ITGAX, TREML2, HCLS1, CYTH4, CTDSP1, IL17RA, ELF4, STK40, SMAP2, MAN2B1, ADGRE2,
OGFR, CPPED1, UNC13D, ELL, CD53, MYO1F, NCF1B, PLEKHO2, HK3, ACSL1, FPR2, TRIM25, PPM1M, PLBD1, MOB3A, HLA-E, KLF13, SIGLEC14, TAP1, STXBP2, MYO9B, GRN, RIN3, PRKCD, GRK2,
PLCB2, RHOG, EFHD2, LRRC25, PILRA, ARHGAP27, LGALS9, RAC2, CD300LB, TMEM127, PPP1R18, GLIPR2, WIPF1, ZYX, GPSM3, FCGR3A, THEMIS2, CHST15, SBNO2, FCGRT, LAPTM5, ATG16L2, SUN2, ARAP1, TNFRSF1A,
RNF149, MGAT1, ZDHHC18, LRP10, RASGRP4, FRAT1, SIRPB1, NPL, CXCR1, CFP, TCIRG1, GNAI2, STX11, AC018755.18, CEACAM3, IRF1, ARHGAP9, ABTB1, CDC42SE1, NINJ1, HLA-A, NCF4, EVI2B, ICAM3, DYSF
